GDF9 (Homo sapiens): relations recorded in curated interaction databases

GDF9 interacts with ACTBL2 (IntAct/BioGRID) [PMID 28514442, 33961781]; ACVR2A (HPRD) [PMID 12135884]; ADPGK (IntAct/HPRD) [PMID 16169070]; ANLN (BioGRID) [PMID 31586073]; ANXA7 (IntAct/BioGRID) [PMID 21900206]; AP5B1 (IntAct/BioGRID) [PMID 28514442, 33961781]; APBB1 (BioGRID) [PMID 33961781]; APLP1 (BIND/BioGRID) [PMID 15383276]; BMP15 (HPRD) [PMID 14970198]; BMPR1A (HPRD) [PMID 12135884]; BMPR1B (HPRD) [PMID 12135884]; BMPR2 (BioGRID/HPRD) [PMID 12135884]; BTBD2 (IntAct/BioGRID/HPRD) [PMID 16169070]; CDKN1A (IntAct/BioGRID) [PMID 21900206]; CDKN2C (IntAct/BioGRID/HPRD) [PMID 16169070]; CRELD1 (IntAct/BioGRID/HPRD) [PMID 16169070]; CRIPTO (IntAct/BioGRID/HPRD) [PMID 16169070]; DLEU1 (IntAct/BioGRID/HPRD) [PMID 16169070]; DNM2 (IntAct/BioGRID) [PMID 21900206]; FBXO2 (IntAct/BioGRID) [PMID 28514442, 33961781]; FOXG1 (IntAct/BioGRID/HPRD) [PMID 16169070]; FXYD6 (IntAct/BioGRID/HPRD) [PMID 16169070]; GADD45G (BIND/IntAct/BioGRID/HPRD) [PMID 15383276]; GNB2 (IntAct/BioGRID) [PMID 28514442]; H1-5 (IntAct/BioGRID) [PMID 30021884].
GDF9 interacts with HSPG2 (BioGRID) [PMID 33961781]; ILF3 (IntAct/BioGRID/HPRD) [PMID 16169070]; KDM1A (IntAct/BioGRID/HPRD) [PMID 16169070]; KIF22 (IntAct/BioGRID/HPRD) [PMID 16169070]; LSM3 (IntAct/BioGRID/HPRD) [PMID 16169070]; MED20 (IntAct/BioGRID) [PMID 28514442]; MOB4 (IntAct/BioGRID) [PMID 16169070]; MPHOSPH6 (IntAct/BioGRID/HPRD) [PMID 16169070]; MYCBP (IntAct/BioGRID/HPRD) [PMID 16169070]; MYH11 (IntAct/BioGRID) [PMID 28514442, 33961781]; NDUFB9 (IntAct/BioGRID/HPRD) [PMID 16169070]; ORAI2 (IntAct/BioGRID/HPRD) [PMID 16169070]; PABPC4 (HPRD) [PMID 15383276]; PAFAH1B3 (IntAct/BioGRID/HPRD) [PMID 16169070]; PCDHA4 (IntAct/BioGRID/HPRD) [PMID 16169070]; PCDHGA6 (BioGRID) [PMID 33961781]; PCYT2 (IntAct/BioGRID) [PMID 21900206]; PMF1 (IntAct/BioGRID/HPRD) [PMID 16169070]; PRKRA (IntAct/BioGRID/HPRD) [PMID 16169070]; PSMD11 (IntAct/BioGRID/HPRD) [PMID 16169070]; RAB27A (IntAct/BioGRID/HPRD) [PMID 16169070]; RSRC1 (IntAct/BioGRID/HPRD) [PMID 16169070]; S100A8 (IntAct/BioGRID/HPRD) [PMID 16169070]; SAT1 (IntAct/BioGRID/HPRD) [PMID 16169070]; SERPINB9 (IntAct/BioGRID/HPRD) [PMID 16169070].
GDF9 interacts with SLC25A13 (HPRD) [PMID 16169070]; SMN1 (IntAct/BioGRID/HPRD) [PMID 16169070, 21900206]; SMN2 (IntAct/BioGRID/HPRD) [PMID 16169070, 21900206]; SMPD3 (IntAct) [PMID 16169070]; SNRPG (IntAct/BioGRID/HPRD) [PMID 16169070]; STRN4 (IntAct/BioGRID/HPRD) [PMID 16169070]; TK1 (IntAct/BioGRID/HPRD) [PMID 16169070, 21900206]; TRIB3 (IntAct/BioGRID/HPRD) [PMID 16169070]; TUBA4A (IntAct/BioGRID) [PMID 28514442, 33961781]; TUBB3 (IntAct/BioGRID) [PMID 28514442]; TUBB8 (IntAct/BioGRID) [PMID 28514442, 33961781]; VWA1 (IntAct/BioGRID) [PMID 28514442]; VWDE (BioGRID) [PMID 33961781]; WASHC3 (IntAct/BioGRID/HPRD) [PMID 16169070]; ZNF691 (BioGRID) [PMID 33961781].